Organism: Homo sapiens
Source: miEAA, GO Annotations indirect mature

microRNAs (195):
hsa-miR-1238-5p, hsa-miR-21-3p, hsa-miR-6809-5p, hsa-miR-1224-3p, hsa-miR-4732-5p, hsa-miR-6782-5p, hsa-miR-6749-3p, hsa-miR-29c-3p, hsa-miR-3674, hsa-miR-6758-5p, hsa-let-7d-5p, hsa-miR-4717-5p, hsa-miR-4303, hsa-miR-4794, hsa-miR-26a-5p, hsa-miR-4469, hsa-miR-127-3p, hsa-miR-6835-5p, hsa-miR-590-3p, hsa-miR-6745, hsa-miR-6792-3p, hsa-miR-32-5p, hsa-miR-3922-5p, hsa-miR-29a-3p, hsa-miR-93-5p,
hsa-miR-6813-3p, hsa-miR-6728-5p, hsa-miR-214-3p, hsa-miR-664a-5p, hsa-miR-6826-5p, hsa-miR-98-5p, hsa-miR-6794-5p, hsa-miR-4658, hsa-miR-6780b-5p, hsa-miR-6845-5p, hsa-let-7e-5p, hsa-miR-4667-3p, hsa-miR-186-5p, hsa-miR-324-5p, hsa-miR-181a-5p, hsa-miR-374a-5p, hsa-miR-4458, hsa-miR-6165, hsa-miR-4688, hsa-miR-4465, hsa-miR-92a-3p, hsa-let-7g-5p, hsa-miR-125b-2-3p, hsa-miR-27b-3p, hsa-miR-519d-3p,
hsa-miR-3943, hsa-miR-3973, hsa-miR-4481, hsa-miR-3184-5p, hsa-miR-423-5p, hsa-miR-503-3p, hsa-miR-19b-3p, hsa-miR-218-5p, hsa-miR-3147, hsa-miR-3619-5p, hsa-miR-4457, hsa-miR-3165, hsa-miR-192-5p, hsa-miR-615-3p, hsa-miR-3978, hsa-miR-4425, hsa-miR-122b-5p, hsa-miR-20b-5p, hsa-miR-486-3p, hsa-miR-5582-5p, hsa-miR-4669, hsa-miR-4762-3p, hsa-miR-649, hsa-miR-4271, hsa-miR-6783-5p,
hsa-miR-4261, hsa-miR-7109-3p, hsa-miR-6874-3p, hsa-miR-3934-5p, hsa-miR-6790-5p, hsa-miR-450b-3p, hsa-miR-6864-5p, hsa-miR-6513-5p, hsa-miR-6716-5p, hsa-miR-4745-5p, hsa-miR-155-5p, hsa-miR-128-2-5p, hsa-miR-193b-3p, hsa-miR-6832-5p, hsa-miR-194-5p, hsa-miR-769-3p, hsa-miR-17-5p, hsa-miR-526b-3p, hsa-let-7a-5p, hsa-miR-2115-5p, hsa-miR-5589-5p, hsa-miR-125a-3p, hsa-miR-3609, hsa-miR-3657, hsa-miR-27a-3p,
hsa-miR-764, hsa-miR-130b-3p, hsa-miR-7-5p, hsa-miR-23b-3p, hsa-miR-4708-3p, hsa-miR-148b-5p, hsa-miR-4262, hsa-miR-181c-5p, hsa-miR-5585-3p, hsa-miR-3179, hsa-miR-4758-5p, hsa-miR-106a-5p, hsa-miR-128-3p, hsa-miR-5581-3p, hsa-miR-520h, hsa-miR-26b-5p, hsa-let-7f-5p, hsa-miR-4286, hsa-let-7b-5p, hsa-miR-496, hsa-miR-4451, hsa-miR-106b-5p, hsa-miR-4753-5p, hsa-miR-5681b, hsa-miR-5194,
hsa-miR-513b-5p, hsa-miR-892b, hsa-miR-181d-5p, hsa-miR-889-3p, hsa-miR-20a-5p, hsa-miR-375-3p, hsa-miR-6781-5p, hsa-miR-4725-3p, hsa-miR-3622a-5p, hsa-miR-4467, hsa-miR-502-5p, hsa-miR-346, hsa-miR-4530, hsa-miR-4796-3p, hsa-miR-513b-3p, hsa-miR-149-5p, hsa-miR-1255b-5p, hsa-miR-339-5p, hsa-miR-548at-5p, hsa-miR-1206, hsa-miR-142-3p, hsa-miR-423-3p, hsa-miR-520g-3p, hsa-miR-4775, hsa-miR-3667-3p,
hsa-miR-128-1-5p, hsa-miR-92b-3p, hsa-miR-125b-5p, hsa-miR-6743-5p, hsa-miR-3936, hsa-miR-21-5p, hsa-miR-1297, hsa-miR-6770-3p, hsa-miR-4716-3p, hsa-let-7a-3p, hsa-miR-5695, hsa-let-7i-5p, hsa-miR-6738-5p, hsa-miR-4256, hsa-miR-6762-5p, hsa-miR-215-5p, hsa-miR-4691-5p, hsa-miR-1255a, hsa-miR-4255, hsa-miR-1914-3p, hsa-miR-6856-5p, hsa-miR-3659, hsa-miR-548ah-5p, hsa-miR-1470, hsa-miR-6831-5p,
hsa-miR-6877-5p, hsa-miR-4682, hsa-miR-3190-3p, hsa-miR-181b-5p, hsa-miR-7515, hsa-miR-363-5p, hsa-miR-5089-5p, hsa-miR-4500, hsa-miR-3151-5p, hsa-miR-6734-5p, hsa-miR-6077, hsa-miR-761, hsa-miR-3691-5p, hsa-let-7c-5p, hsa-miR-3927-3p, hsa-miR-298, hsa-miR-4764-5p, hsa-miR-95-3p, hsa-miR-4423-3p, hsa-miR-1227-5p

microRNA set: histone H4K20 methyltransferase activity (GO:0042799)
